microRNA set: NONMMUG017957
Species: Mus musculus
Database: miEAA, NPInter mature

microRNAs (1):
mmu-miR-151-3p
